Placental Choriocarcinoma
Homo sapiens, Harmonizome dataset DisGeNET Gene-Disease Associations

Link: https://www.disgenet.org/browser/0/1/0/C0855173
Set type: disease
Association: gene-disease associations curated from genetic association studies
Measurement: genetic association by data aggregation from genome-wide association and other genetic association studies

Genes (12):
VEGFA, HSPD1, SLC6A6, GHRHR, PLIN2, RARRES1, SLC5A5, STS, CYP19A1, GHRH, PPARG, KDR
